# Leukemic stem cell, Blood, Acute Myeloid Leukemia

Organism: Homo sapiens
Source: CellMarker 2.0
Tissue: Blood
Condition: Acute Myeloid Leukemia

Marker genes (10):
- ADGRG1 (adhesion G protein-coupled receptor G1): reported as GPR56; experiment (PMID 35253392)
- BST1 (bone marrow stromal cell antigen 1): reported as CD157; review (PMID 29946192)
- CD244 (CD244 molecule): review (PMID 29946192)
- CD33 (CD33 molecule): review (PMID 29946192)
- CD47 (CD47 molecule): review (PMID 29946192)
- CD7 (CD7 molecule): review (PMID 29946192)
- CD96 (CD96 molecule): review (PMID 29946192)
- COLEC10 (collectin subfamily member 10): reported as CLL1; review (PMID 29946192)
- HAVCR2 (hepatitis A virus cellular receptor 2): experiment (PMID 33411954)
- IL3RA (interleukin 3 receptor subunit alpha): reported as CD123; review (PMID 29946192)

Papers: Coexpression profile of leukemic stem cell markers for combinatorial targeted therapy in AML. Leukemia 2019 (PMID 29946192) | Analysis of nonleukemic cellular subcompartments reconstructs clonal evolution of acute myeloid leukemia and identifies therapy-resistant preleukemic clones. International journal of cancer 2021 (PMID 33411954) | CDK7/12/13 inhibition targets an oscillating leukemia stem cell network and synergizes with venetoclax in acute myeloid leukemia. EMBO molecular medicine 2022 (PMID 35253392)
